# negative regulation of chemokine production

Organism: Homo sapiens
Source: miEAA, miRPathDB GO Biological process mature

microRNAs (5):
- hsa-miR-106a-5p
- hsa-miR-130a-3p
- hsa-miR-141-3p
- hsa-miR-200a-3p
- hsa-miR-4509
